Phenotype: bipolar mitotic spindle with decreased, irregular thickness
Species: Schizosaccharomyces pombe
Database: PomBase single-locus phenotype annotations
Description: A physical cellular phenotype observed in the vegetative growth phase of the life cycle in which the mitotic spindle has two poles and can elongate during anaphase, but has decreased and non-uniform thickness along its length.
Identifier: FYPO:0006346
Synonyms: bipolar mitotic spindle with decreased, irregular thickness during mitotic cell cycle; bipolar mitotic spindle with decreased, irregular thickness during vegetative growth; decreased, irregular bipolar mitotic spindle thickness
Parent terms: is a abnormal bipolar mitotic spindle

Genes whose perturbation gives this phenotype (1):
- alp7 (kinetochore-associated protein Alp7): alp7delta (deletion, microscopy) PMID:12951601
